Organism: Homo sapiens
Source: ChEA3 tissue library, fibroblast
Content: genes co-expressed with the factor in samples of this tissue

Co-expressed genes (300):
LRG1, SCN3B, C6orf141, KIR3DX1, CDKL5, KCNH6, RP11-52B19.10, C5AR1, GPR132, MAB21L3, PRMT8, RP11-58E21.1, CCL22, LDHBP1, EPHA10, HOATZ, EXPH5, STKLD1, DAPL1, IKZF3, CYP17A1, ZNF793, MGC2752, NCCRP1, SLC9B1,
CCDC122, NR5A2, RPS6KA5, CNKSR3, EFCAB11, ZIK1P1, TBX6, SH2D3A, SLC13A5, PIAS1, GP2, NPHS1, KLRD1, CA5A, ZNF713, SLC36A2, RP5-1068B5.1, OR7E39P, MTRFR, IL10, FN3K, OR7E43P, SPN, AIRE, FAM227A,
SPMIP8, PFKFB1, ZNF506, GSDMA, FAM221A, CHST6, RP11-486A14.1, CFAP418, RPS24P8, MILR1, SLAMF6, IFT22, CCDC30, ZNF665, RDH13, CEP43, CTCFL, ZNF154, AC063976.7, CFAP92, RP11-244F12.1, CCR4, CR1, SKP1P1, MPV17L,
RP11-111M22.2, LRRC57, CHST12, PSPN, CATSPERG, AC016712.1, CMB9-22P13.1, CCDC88B, STAP2, MTCO3P21, RP3-393P12.1, SLC52A1, PCDHB11, FUT1, C2orf81, TTBK2, RP11-346D6.4, CCNB3P1, SLC26A8, ITK, MPIG6B, IQCN, SLC29A4, ZNF891, ZNF844,
ZNF383, UBAP1L, PTAFR, GYG2P1, KCNB1, CFAP299, CYP1A2, RPL31P2, CNR2, DRC8, DHODH, TNFRSF9, BNIPL, PCDHA4, MANSC1, ACACB, MGAT4C, HAMP, BRI3BP, FCRL2, XKR4, CCDC27, ITGAL, CYP8B1, NIBAN3,
MYH7B, RSPH3, ART3, RP11-307A17.2, RPS6KL1, MORN3, G6PC2, KCNG4, BTNL9, ZNF527, WNT9B, MCF2L2, ING1, SLITRK5, C1orf210, SFMBT1, CAPNS2, TSLIG3C, AC156455.2, SLC35A3, ISLR2, ZNF766, UNC13C, ZNF70, ZBTB8A,
HIF3A, TCF23, ZNF764, NOS1, CFAP97D1, MARVELD3, GPALPP1, ZNF321P, GPR12, GABPB2, NPFFR1, DMAC2L, RNF125, SNX29P2, KCTD9P2, SPACA6, OCLN, SULT2A1, SLC47A1, ACOT11, RP13-383K5.4, C4orf36, PLEKHD1, TAF8, NOTO,
FRRS1L, QTRT1, SLC28A2, DNAH17, HELB, ZDHHC15, ATP1A4, FRG2, ZNF548, PPP5D1P, TMPRSS11BNL, CDC20B, REXO1L1P, SLFN12L, MED31, FCAR, DCDC1, PRKN, RNFT2, CHEK1, YWHAQP5, ZBTB25, FFAR2, ZNF169, GEMIN6,
RAD52, SEC14L4, ACAP1, PLEKHH1, RP11-339B9.1, ATP6V0A2, RPL21P135, SPC25, ZFP14, PDHX, RP11-77H9.1, ZNF556, TTLL2, TMEM266, TTC7B, GRM6, RP11-1348G14.1, STMND1, CLDN22, RP1-283E3.4, ZNF674, UGT1A1, C12orf60, VAV1, ATP6V0D2,
RP11-308D16.2, MYOZ3, RHD, SDR42E1, PDZD7, PDCD7, TTYH1, ASB18, LIPH, NIFKP4, RAD51C, SPATA17, RP11-805L22.2, ZNF397, PLA2G2C, NOTCH4, KLHL33, VAX1, L2HGDH, PRRG4, KLHL35, ZNF500, CYP4F11, RPL12P17, RRN3P3,
PTGES3L, RPL32P3, AC074019.2, RP11-231P20.2, FAM9C, CRX, BDH1, PLIN5, TMEM68, FBXO24, ZNF785, AL353898.1, PDE11A, RP1-34L19.1, MRPS17P1, CD226, NOCT, PTCHD1, RP11-503N18.5, TIPE1, NEK5, PIGR, CFAP221, ABHD18, MFSD2B,
RP11-531F16.3, NDUFS6, XKR9, ACSL6, CEACAM22P, ATP10B, PKD1L2, LILRA2, HINFP, ACBD7, NUGGC, ASPA, FBXW12, SLC15A1, BCAS1, NCMAP, SLCO2B1, KCNMB1, RP11-551L14.4, XPNPEP3, CLN3, IYD, CFAP107, MEFV, PCDHB1

Transcription factor: ZBTB8B (zinc finger and BTB domain containing 8B)
